microRNA set: GO0031290 retinal ganglion cell axon guidance
Species: Mus musculus
Database: miEAA, miRWalk GO mature

microRNAs (14):
mmu-let-7b-5p mmu-miR-758-3p mmu-miR-149-5p mmu-miR-7b-5p mmu-miR-128-3p mmu-miR-541-5p mmu-miR-136-5p mmu-miR-362-5p mmu-miR-23a-3p mmu-miR-340-5p mmu-miR-181a-5p mmu-miR-17-5p mmu-miR-26a-5p mmu-miR-214-3p
